Organism: Homo sapiens
Source: Probes & Drugs

Targets (4):
- TGM2 (transglutaminase 2): biochemical pActivity 6.89
- F13A1 (coagulation factor XIII A chain): covalent; biochemical pActivity 6.2
- TGM3 (transglutaminase 3): covalent
- TGM1 (transglutaminase 1): biochemical pActivity 5.0

Compound: PD139575
